Set: SARS-CoV perturbation; 402 Up Genes from GEN3VA; Human bronchial epithelial 2B4 cells; Accession: GSE17400 Platform: GPL570; Entry 6
Species: Homo sapiens
Database: Enrichr library COVID-19 Related Gene Sets 2021
Study: GSE17400
Set type: gene sets from coronavirus studies: infection signatures, host interactors and screen hits
Resource: https://maayanlab.cloud/covid19/

Genes (370):
ACHE, ACKR4, ADAM28, ADAR, ADRB2, APOBEC3B, APOBEC3G, APOL1, APOL3, APOL6, ARL14, ARL5B, ARRDC3, ART3, ATF3, ATP10D, AZI2, B3GALNT1, BATF2, BAZ1A, BCL2A1, BCO1, BIRC3, BLNK, BLZF1,
BPGM, BST2, BTC, BTN3A1, BTN3A2, BTN3A3, C1R, C1S, C3, CAB39, CADPS2, CASP1, CASP7, CBR3, CCDC68, CCL20, CCL5, CCNL1, CCR1, CD274, CD38, CD47, CD55, CD74, CDK17,
CEACAM1, CFB, CFH, CFLAR, CH25H, CHMP5, CHSY1, CMPK2, CMTR1, COG3, CTSS, CX3CL1, CXCL1, CXCL10, CXCL11, CXCL16, CXCL17, CXCL2, CXCL3, CXCL8, CYP2J2, DDX60, DDX60L, DHRS2, DHX58,
DIRAS3, DNAJA1, DNAJB4, DNAJB9, DTX3L, DYNLT1, EGR1, EGR4, EHF, EIF2AK2, EPSTI1, ERAP2, ETS2, ETV7, FAP, FAS, FBXO6, FMR1, FOXC1, FRMD3, FUT4, FZD5, GABRE, GBP1, GBP2,
GBP3, GBP4, GCA, GCH1, GIMAP2, GLRX, GMPR, GNB4, GOLGA8B, GPBP1, GPT2, GRAMD1C, GSDMB, GTF2B, GTPBP2, HDX, HELZ2, HERC5, HES4, HLA-B, HLA-DPA1, HLA-DRA, HLA-DRB1, HLA-E, HLA-F,
HSH2D, ICAM1, IDO1, IFI16, IFI27, IFI35, IFI44, IFI44L, IFIH1, IFIT1, IFIT2, IFIT3, IFIT5, IFITM1, IFITM2, IFITM3, IFNA1, IFNA14, IFNA16, IFNA2, IFNA4, IFNB1, IFNL1, IFNL2, IL12A,
IL15, IL15RA, IL18R1, IL1A, IL32, IL33, IL4I1, IL6, IL7, IMPA1, INHBA, IRF1, IRF2, IRF7, IRF9, IRS1, ISG15, ISG20, JADE2, JAK2, KITLG, KLF4, KLF6, KLHDC7B, KRT17,
LAMP3, LAP3, LGALS3BP, LGALS9, LGMN, LIFR, LIPA, LIPG, LMO2, LY6E, LYSMD2, MAP2, MAP2K6, MAP3K8, MARK2, MASTL, MDK, METRNL, MIA2, MICB, MLKL, MOB3C, MORC3, MOV10, MT1F,
MT1H, MT1HL1, MT1X, MT2A, MTF2, MUC13, MVB12A, MX1, MX2, MXD1, MYD88, N4BP1, NAMPT, NAPA, NCEH1, NEDD1, NEURL3, NFE2L3, NFKBIA, NFKBIE, NFKBIZ, NLRC5, NMI, NMUR2, NPIPB3,
NT5C3A, NUB1, NUDCD1, NUPR1, OAS1, OAS2, OAS3, OASL, OGFR, OPTN, OSMR, PANX1, PARP10, PARP12, PARP14, PARP3, PARP8, PARP9, PATL1, PCGF5, PDGFRL, PHACTR4, PHF11, PIK3AP1, PLA1A,
PLAC8, PLAUR, PLEKHA4, PLEKHF2, PLEKHS1, PLSCR4, PMAIP1, PML, PNPT1, PPM1K, PPP1R15A, PRKD2, PROCR, PRR15, PSMA6, PSMB10, PSMB8, PSMB9, PSME2, PTGER4, PTX3, PXK, RAB8B, RABGAP1L, RASGRP3,
RBBP8, RBMS2, RELB, RHBDF2, RICTOR, RIGI, RIMKLB, RND3, RNF149, RNF19B, RNF213, RSAD2, RTP4, SAMD9, SAMD9L, SAMHD1, SAT1, SEC16B, SECTM1, SELL, SEMA3A, SERPINB9, SERPING1, SH3KBP1, SIDT1,
SIX1, SLC15A3, SLC16A1, SLC19A3, SLC25A28, SLC28A3, SLFN11, SLFN5, SMCHD1, SOCS1, SOD2, SP100, SP110, SP140L, STARD4, STAT1, STAT2, STS, STX16, STYK1, TAP1, TAP2, TAPBPL, TDRD7, TGM2,
THEMIS2, TIA1, TICAM1, TIPARP, TLR3, TMEM140, TMEM50A, TMEM62, TNFAIP3, TNFSF10, TNFSF13B, TNFSF15, TOR1B, TRAFD1, TRANK1, TREX1, TRIB2, TRIM14, TRIM21, TRIM22, TRIM25, TRIM26, TRIM31, TRIM38, TRIM5,
TRIM6, TRIM69, TYMP, UBA7, UBE2L6, USP18, USP44, VNN2, WHAMM, XAF1, XDH, XRN1, ZBP1, ZBTB33, ZBTB6, ZC3HAV1, ZCCHC2, ZNF267, ZNF600, ZNFX1
